Organism: Bos taurus
Source: Gene Ontology annotations
Aspect: biological process
Evidence codes: IEA electronic annotation

Genes annotated directly (2):
- HCK (HCK proto-oncogene, Src family tyrosine kinase): involved in, IEA
- KIF9 (kinesin family member 9): involved in, IEA

Further genes annotated to more specific terms (2):
IL5, CSF2

GO term: regulation of podosome assembly
Any process that modulates the frequency, rate or extent of podosome assembly.
Identifier: GO:0071801
Parent terms: is a regulation of protein-containing complex assembly; is a regulation of plasma membrane bounded cell projection assembly
Regulates: regulates podosome assembly
Child terms with annotated genes: positive regulation of podosome assembly (2)
